# GOBP_MONOSACCHARIDE_METABOLIC_PROCESS

Organism: Homo sapiens
Source: MSigDB 2026.2.Hs, GO biological process

monosaccharide metabolic process

Members (210):
ACACB, ACADM, ADCY10, ADIPOQ, ADIPOR1, ADPGK, AKR1B1, AKT1, AKT2, ALDOA, ALDOB, ALDOC, APOD, ARPP19, ATF4, BCKDK, BRAT1, BRS3, C1QTNF12, C1QTNF3, CARTPT, CHST1, CHST15, CLK2, CLSTN3,
CPT1A, CREB1, CRTC2, CRY1, CTDSPL2, DCXR, DDB1, DGAT2, DGKQ, DHDH, DYRK2, ENO1, ENO2, ENO3, EP300, EPM2AIP1, ERFE, FBN1, FBN2, FBN3, FBP1, FBP2, FGGY, FOXK1, FOXK2,
FOXO1, FPGT, FUCA1, FUCA2, FUOM, FUT1, FUT2, FUT4, FUT5, FUT6, FUT7, FUT8, FUT9, G6PC1, G6PC2, G6PC3, G6PD, GAA, GAL3ST3, GALE, GALK1, GALK2, GALM, GALT, GAPDH,
GAPDHS, GCG, GCK, GDPGP1, GHRL, GLB1, GLB1L, GLB1L2, GLB1L3, GLYCTK, GNB3, GNMT, GOT1, GPI, GPLD1, GSTO1, GSTO2, H6PD, HECTD4, HK1, HK2, HK3, HKDC1, HSD17B14, IGF1,
IGF2, INS, INSR, IRS1, IRS2, KAT2A, KCNJ11, KCNQ1, KHK, LRP5, MAN2A1, MAN2A2, MAN2B1, MAN2B2, MAN2C1, MDH2, MIR103A1, MIR107, MLYCD, MPI, MST1, MTCL2, NCOA2, NNMT, NR0B1,
NUDT5, OAS1, OGT, OMA1, OTOG, OTOGL, PC, PCK1, PCK2, PDK1, PDK2, PDK3, PDK4, PER2, PFKFB1, PFKFB2, PFKFB3, PFKFB4, PFKL, PFKM, PFKP, PGAM1, PGAM2, PGAM4, PGK1,
PGK2, PGM1, PGP, PHKA1, PHKG2, PKLR, PKM, PMAIP1, PMM1, PMM2, POFUT3, PPARD, PPARGC1A, PPP1CA, PPP1R3B, PPP1R3E, PRKACA, PRKAG1, PRKAG2, PRKAG3, PRKN, PTH, PTPN2, RBKS, RBP4,
RORA, RORC, RPIA, SDHAF3, SDS, SELENOS, SIK1, SIRT1, SIRT6, SIRT7, SLC23A1, SLC23A2, SLC25A10, SLC25A11, SLC25A13, SLC2A1, SLC2A3, SLC35A2, SLC37A4, SLC39A14, SLC45A3, SORBS1, SORD, TCF7L2, TFAP2B,
TFF3, TKFC, TKTL1, TPI1, USF1, USP7, UXS1, XYLB, ZFP92, ZNF692

Exact source: GO:0005996
